Organism: Rattus norvegicus
Source: Gene Ontology annotations
Aspect: molecular function
Evidence codes: IBA biological aspect of ancestor; IDA direct assay; IEA electronic annotation; ISO sequence orthology

Genes annotated directly (1):
- Agl: enables, IDA PMID:15180797; IDA PMID:6449198; IEA; IBA; 1 more

GO term: 4-alpha-glucanotransferase activity
Catalysis of the transfer of a segment of a (1->4)-alpha-D-glucan to a new 4-position in an acceptor, which may be glucose or (1->4)-alpha-D-glucan.
Identifier: GO:0004134
Parent terms: is a hexosyltransferase activity
